# Tonsil-L2-LZ-proliferative BCL2A1neg

Organism: Homo sapiens
Source: Enrichr library Azimuth 2023
Set type: marker genes of a cell type
Resource: https://azimuth.hubmapconsortium.org/

Genes (9):
- AURKAIP1 (aurora kinase A interacting protein 1)
- CCNL2 (cyclin L2)
- INTS11 (integrator complex subunit 11)
- ISG15 (ISG15 ubiquitin like modifier)
- MRPL20-AS1 (MRPL20 antisense RNA 1)
- NOC2L (NOC2 like nucleolar associated transcriptional repressor)
- PUSL1 (pseudouridine synthase like 1)
- SDF4 (stromal cell derived factor 4)
- UBE2J2 (ubiquitin conjugating enzyme E2 J2)
